GO term: xylitol catabolic process
Species: Mus musculus
Database: Gene Ontology annotations
Description: The chemical reactions and pathways resulting in the breakdown of xylitol, a five-carbon sugar alcohol derived from xylose by reduction of the carbonyl group.
Identifier: GO:0051160
Synonyms: L-xylitol breakdown; L-xylitol catabolism; L-xylitol degradation
Parent terms: is a pentitol catabolic process; is a xylitol metabolic process
Aspect: biological process
Evidence codes: IEA electronic annotation; ISO sequence orthology

Genes annotated directly (1):
- Sord (sorbitol dehydrogenase): involved in, IEA; ISO
